Organism: Rattus norvegicus
Source: Rat Genome Database disease ontology annotations
Evidence codes: ISO sequence orthology

Genes annotated directly (1):
- Lama3 (laminin subunit alpha 3): ISO from OMIM; ISO from ClinVar PMID:10366601

Disease: Junctional Epidermolysis Bullosa 2B, Severe
Identifier: DOID:9005030
Synonyms: JEB2B; Junctional Epidermolysis Bullosa 2B, Generalized Severe; Junctional Epidermolysis Bullosa 2B, Herlitz Type; severe junctional epidermolysis bullosa 2B
Parent terms: is a junctional epidermolysis bullosa Herlitz type
